GO term: enoyl-CoA hydratase activity
Species: Saccharomyces cerevisiae S288C
Database: Gene Ontology annotations
Description: Catalysis of the reaction: a 3-hydroxy-fatty acyl-CoA = a enoyl-CoA + H2O. This reaction usually occurs in the reverse direction, leading to the reduction of the double bound of enoyl-CoA in position 2 or 3. Specific reactions catalyzed include: a 4-saturated-(3S)-3-hydroxyacyl-CoA = a (3E)-enoyl-CoA + H2O and a (3S)-3-hydroxyacyl-CoA = a (2E)-enoyl-CoA + H2O.
Identifier: GO:0004300
Synonyms: 3-hydroxy-fatty acyl-CoA dehydratase; 3-hydroxyacyl-CoA dehydratase; short-chain enoyl-CoA hydratase activity
Parent terms: is a hydro-lyase activity
Child terms with annotated genes: 3-hydroxyacyl-CoA dehydratase activity (2)
Aspect: molecular function
Evidence codes: IBA biological aspect of ancestor; IDA direct assay; IEA electronic annotation; RCA reviewed computational analysis

Genes annotated directly (2):
- PHS1 (enoyl-CoA hydratase PHS1): enables, IDA PMID:18272525; RCA (part of very long-chain fatty acid biosynthetic process; occurs in cytosol; has input 3-hydroxyacyl-CoA; has output water; has output trans-2-enoyl-CoA)
- FOX2 (bifunctional hydroxyacyl-CoA dehydrogenase/enoyl-CoA hydratase FOX2): enables, IDA PMID:1551874; IBA; IEA; RCA (part of fatty acid oxidation; occurs in cytosol; has input water; has input trans-2-enoyl-CoA; has output (S)-3-hydroxyacyl-CoA)
